Organism: Mus musculus
Source: MSigDB 2026.2.Mm, Mammalian Phenotype Ontology

Members (8):
Itln1 Atp6v0d2 Mchr1 Ptpre Notch2 Ciita Gulp1 Gnptab

Set: MP_ABNORMAL_CIRCULATING_TYPE_I_COLLAGEN_C_TERMINAL_TELOPEPTIDE_LEVEL
any deviation from the normal amount of type I collagen C-terminal telopeptide (CTX) in the blood circulation; beta-CTX is released into the bloodstream during bone resorption and serves as a specific marker for the degradation of mature type I collagen
Exact source: MP:0031072
